Transcription factor: WRKY18 (AT4G31800) (part 4 of 5)
Species: Arabidopsis thaliana
Database: AGRIS AtRegNet

DAP-seq targets, PMID 27203113, continued:
AT5G13600, AT5G13620, AT5G13760, AT5G13810, AT5G13845, AT5G13890, AT5G13917, AT5G13940, AT5G13950, AT5G13980, AT5G14020, AT5G14030, AT5G14050, AT5G14110, AT5G14130, AT5G14210, AT5G14230, AT5G14260, AT5G14330, AT5G14410, AT5G14440, AT5G14460, AT5G14470, AT5G14480, AT5G14495,
AT5G14520, AT5G14530, AT5G14540, AT5G14580, AT5G14680, AT5G14700, AT5G14710, AT5G14720, AT5G14820, AT5G14840, AT5G14860, AT5G14890, AT5G14900, AT5G14940, AT5G14980, AT5G14990, AT5G15000, AT5G15008, AT5G15010, AT5G15030, AT5G15040, AT5G15050, AT5G15080, AT5G15110, AT5G15140,
AT5G15200, AT5G15260, AT5G15270, AT5G15300, AT5G15390, AT5G15480, AT5G15500, AT5G15550, AT5G15620, AT5G15670, AT5G15680, AT5G15690, AT5G15700, AT5G15740, AT5G15790, AT5G15802, AT5G15870, AT5G16030, AT5G16060, AT5G16070, AT5G16170, AT5G16240, AT5G16280, AT5G16285, AT5G16300,
AT5G16350, AT5G16360, AT5G16380, AT5G16410, AT5G16460, AT5G16520, AT5G16567, AT5G16640, AT5G16660, AT5G16700, AT5G16870, AT5G16880, AT5G16900, AT5G16940, AT5G16950, AT5G16980, AT5G17000, AT5G17010, AT5G17040, AT5G17100, AT5G17150, AT5G17165, AT5G17280, AT5G17340, AT5G17370,
AT5G17410, AT5G17460, AT5G17500, AT5G17630, AT5G17650, AT5G17680, AT5G17720, AT5G17740, AT5G17750, AT5G17760, AT5G17780, AT5G17795, AT5G17820, AT5G17830, AT5G17910, AT5G17930, AT5G17960, AT5G17970, AT5G18160, AT5G18190, AT5G18202, AT5G18210, AT5G18230, AT5G18250, AT5G18310,
AT5G18350, AT5G18370, AT5G18470, AT5G18475, AT5G18490, AT5G18500, AT5G18510, AT5G18610, AT5G18650, AT5G18661, AT5G18740, AT5G18748, AT5G18770, AT5G18780, AT5G18840, AT5G18900, AT5G18980, AT5G18990, AT5G19050, AT5G19090, AT5G19100, AT5G19120, AT5G19130, AT5G19230, AT5G19240,
AT5G19257, AT5G19290, AT5G19300, AT5G19315, AT5G19350, AT5G19420, AT5G19440, AT5G19473, AT5G19580, AT5G19590, AT5G19670, AT5G19700, AT5G19830, AT5G19850, AT5G19860, AT5G19875, AT5G19880, AT5G19950, AT5G19960, AT5G20045, AT5G20050, AT5G20060, AT5G20160, AT5G20165, AT5G20181,
AT5G20220, AT5G20225, AT5G20310, AT5G20400, AT5G20550, AT5G20560, AT5G20610, AT5G20670, AT5G20736, AT5G20790, AT5G20820, AT5G20852, AT5G20858, AT5G20860, AT5G20890, AT5G20950, AT5G21030, AT5G21080, AT5G21090, AT5G21105, AT5G21110, AT5G21130, AT5G21910, AT5G21940, AT5G21950,
AT5G21960, AT5G22020, AT5G22040, AT5G22050, AT5G22070, AT5G22120, AT5G22190, AT5G22270, AT5G22280, AT5G22315, AT5G22320, AT5G22340, AT5G22390, AT5G22400, AT5G22450, AT5G22480, AT5G22490, AT5G22520, AT5G22530, AT5G22540, AT5G22550, AT5G22560, AT5G22580, AT5G22600, AT5G22610,
AT5G22620, AT5G22690, AT5G22700, AT5G22720, AT5G22730, AT5G22760, AT5G22780, AT5G22788, AT5G22791, AT5G22794, AT5G22820, AT5G22860, AT5G22870, AT5G22890, AT5G22930, AT5G22990, AT5G23100, AT5G23110, AT5G23155, AT5G23160, AT5G23170, AT5G23250, AT5G23330, AT5G23340, AT5G23370,
AT5G23400, AT5G23405, AT5G23413, AT5G23430, AT5G23460, AT5G23490, AT5G23510, AT5G23520, AT5G23575, AT5G23610, AT5G23650, AT5G23760, AT5G23830, AT5G23840, AT5G23850, AT5G23870, AT5G23890, AT5G23900, AT5G23903, AT5G23955, AT5G23970, AT5G23989, AT5G24040, AT5G24070, AT5G24080,
AT5G24100, AT5G24130, AT5G24165, AT5G24170, AT5G24180, AT5G24190, AT5G24210, AT5G24230, AT5G24240, AT5G24250, AT5G24260, AT5G24316, AT5G24320, AT5G24340, AT5G24350, AT5G24355, AT5G24390, AT5G24430, AT5G24480, AT5G24490, AT5G24600, AT5G24610, AT5G24650, AT5G24680, AT5G24690,
AT5G24735, AT5G24740, AT5G24870, AT5G24940, AT5G25010, AT5G25040, AT5G25050, AT5G25070, AT5G25100, AT5G25170, AT5G25200, AT5G25210, AT5G25260, AT5G25270, AT5G25280, AT5G25290, AT5G25320, AT5G25340, AT5G25415, AT5G25420, AT5G25422, AT5G25430, AT5G25440, AT5G25451, AT5G25470,
AT5G25500, AT5G25530, AT5G25580, AT5G25585, AT5G25600, AT5G25615, AT5G25754, AT5G25790, AT5G25800, AT5G25820, AT5G25850, AT5G25860, AT5G25920, AT5G25930, AT5G25940, AT5G25970, AT5G26050, AT5G26080, AT5G26114, AT5G26130, AT5G26160, AT5G26200, AT5G26220, AT5G26250, AT5G26300,
AT5G26330, AT5G26360, AT5G26582, AT5G26620, AT5G26630, AT5G26640, AT5G26690, AT5G26700, AT5G26717, AT5G26740, AT5G26749, AT5G26760, AT5G26770, AT5G26805, AT5G26830, AT5G26990, AT5G27020, AT5G27095, AT5G27220, AT5G27230, AT5G27247, AT5G27280, AT5G27330, AT5G27390, AT5G27430,
AT5G27550, AT5G27650, AT5G27700, AT5G27750, AT5G27760, AT5G27770, AT5G27771, AT5G27890, AT5G27900, AT5G27925, AT5G27950, AT5G27970, AT5G27980, AT5G28010, AT5G28067, AT5G28220, AT5G28253, AT5G28262, AT5G28285, AT5G28288, AT5G28295, AT5G28300, AT5G28310, AT5G28465, AT5G28469,
AT5G28491, AT5G28495, AT5G28515, AT5G28520, AT5G28545, AT5G28580, AT5G28600, AT5G28610, AT5G28630, AT5G28635, AT5G28637, AT5G28641, AT5G28660, AT5G28690, AT5G28740, AT5G28780, AT5G28830, AT5G28860, AT5G28870, AT5G28894, AT5G28919, AT5G28927, AT5G28937, AT5G29024, AT5G29026,
AT5G29210, AT5G29231, AT5G29550, AT5G29577, AT5G29580, AT5G29613, AT5G29635, AT5G29890, AT5G30269, AT5G30380, AT5G30490, AT5G31804, AT5G32169, AT5G32450, AT5G32520, AT5G32600, AT5G32630, AT5G32702, AT5G32800, AT5G32900, AT5G32925, AT5G33075, AT5G33175, AT5G33230, AT5G33259,
AT5G33300, AT5G33382, AT5G33428, AT5G33432, AT5G33442, AT5G34831, AT5G34832, AT5G34852, AT5G34869, AT5G34880, AT5G35070, AT5G35111, AT5G35200, AT5G35205, AT5G35207, AT5G35320, AT5G35332, AT5G35370, AT5G35416, AT5G35450, AT5G35460, AT5G35555, AT5G35560, AT5G35580, AT5G35602,
AT5G35610, AT5G35631, AT5G35688, AT5G35735, AT5G35736, AT5G35740, AT5G35753, AT5G35760, AT5G35777, AT5G35796, AT5G35802, AT5G35860, AT5G35870, AT5G35910, AT5G35930, AT5G35940, AT5G35950, AT5G35960, AT5G35965, AT5G36090, AT5G36130, AT5G36190, AT5G36200, AT5G36240, AT5G36260,
AT5G36290, AT5G36297, AT5G36903, AT5G36925, AT5G36930, AT5G37000, AT5G37010, AT5G37017, AT5G37030, AT5G37040, AT5G37072, AT5G37130, AT5G37140, AT5G37145, AT5G37220, AT5G37240, AT5G37250, AT5G37270, AT5G37310, AT5G37330, AT5G37420, AT5G37442, AT5G37445, AT5G37450, AT5G37474,
AT5G37476, AT5G37480, AT5G37490, AT5G37540, AT5G37550, AT5G37560, AT5G37570, AT5G37590, AT5G37667, AT5G37670, AT5G37730, AT5G37732, AT5G37750, AT5G37790, AT5G37970, AT5G37990, AT5G38010, AT5G38020, AT5G38030, AT5G38035, AT5G38096, AT5G38100, AT5G38130, AT5G38160, AT5G38200,
AT5G38210, AT5G38212, AT5G38220, AT5G38240, AT5G38250, AT5G38260, AT5G38270, AT5G38275, AT5G38310, AT5G38340, AT5G38344, AT5G38383, AT5G38393, AT5G38440, AT5G38520, AT5G38565, AT5G38570, AT5G38600, AT5G38610, AT5G38620, AT5G38690, AT5G38710, AT5G38720, AT5G38750, AT5G38810,
AT5G38900, AT5G38905, AT5G38910, AT5G38975, AT5G38980, AT5G38990, AT5G39000, AT5G39020, AT5G39030, AT5G39090, AT5G39120, AT5G39200, AT5G39205, AT5G39350, AT5G39370, AT5G39380, AT5G39390, AT5G39430, AT5G39450, AT5G39473, AT5G39490, AT5G39535, AT5G39540, AT5G39560, AT5G39580,
AT5G39581, AT5G39670, AT5G39770, AT5G39790, AT5G39850, AT5G39861, AT5G39865, AT5G39870, AT5G39880, AT5G39900, AT5G39910, AT5G39920, AT5G39960, AT5G39970, AT5G40000, AT5G40040, AT5G40060, AT5G40070, AT5G40100, AT5G40140, AT5G40270, AT5G40300, AT5G40310, AT5G40340, AT5G40382,
AT5G40410, AT5G40450, AT5G40470, AT5G40490, AT5G40510, AT5G40540, AT5G40590, AT5G40595, AT5G40690, AT5G40700, AT5G40720, AT5G40800, AT5G40810, AT5G40910, AT5G40920, AT5G40960, AT5G40981, AT5G41020, AT5G41060, AT5G41071, AT5G41100, AT5G41140, AT5G41170, AT5G41250, AT5G41320,
AT5G41330, AT5G41380, AT5G41401, AT5G41420, AT5G41490, AT5G41530, AT5G41580, AT5G41612, AT5G41630, AT5G41650, AT5G41670, AT5G41680, AT5G41685, AT5G41690, AT5G41740, AT5G41750, AT5G41765, AT5G41780, AT5G41800, AT5G41810, AT5G41835, AT5G41850, AT5G41908, AT5G41940, AT5G41950,
AT5G41960, AT5G42010, AT5G42050, AT5G42053, AT5G42150, AT5G42190, AT5G42210, AT5G42220, AT5G42250, AT5G42280, AT5G42320, AT5G42330, AT5G42420, AT5G42430, AT5G42440, AT5G42560, AT5G42610, AT5G42620, AT5G42655, AT5G42670, AT5G42690, AT5G42700, AT5G42740, AT5G42760, AT5G42785,
AT5G42830, AT5G42880, AT5G42905, AT5G42930, AT5G42950, AT5G42955, AT5G42960, AT5G43030, AT5G43035, AT5G43040, AT5G43066, AT5G43100, AT5G43196, AT5G43211, AT5G43310, AT5G43390, AT5G43400, AT5G43410, AT5G43420, AT5G43450, AT5G43530, AT5G43535, AT5G43550, AT5G43560, AT5G43670,
AT5G43680, AT5G43710, AT5G43720, AT5G43745, AT5G43755, AT5G43770, AT5G43790, AT5G43830, AT5G43870, AT5G43950, AT5G43960, AT5G44000, AT5G44010, AT5G44065, AT5G44090, AT5G44150, AT5G44170, AT5G44220, AT5G44230, AT5G44260, AT5G44290, AT5G44300, AT5G44306, AT5G44350, AT5G44380,
AT5G44390, AT5G44400, AT5G44410, AT5G44418, AT5G44440, AT5G44490, AT5G44500, AT5G44530, AT5G44550, AT5G44565, AT5G44570, AT5G44572, AT5G44574, AT5G44575, AT5G44578, AT5G44585, AT5G44590, AT5G44600, AT5G44660, AT5G44680, AT5G44690, AT5G44705, AT5G44720, AT5G44730, AT5G44850,
AT5G44900, AT5G44910, AT5G44920, AT5G44950, AT5G44960, AT5G44970, AT5G44973, AT5G44980, AT5G44990, AT5G45000, AT5G45020, AT5G45030, AT5G45113, AT5G45170, AT5G45180, AT5G45190, AT5G45210, AT5G45220, AT5G45230, AT5G45240, AT5G45275, AT5G45276, AT5G45280, AT5G45290, AT5G45310,
AT5G45350, AT5G45410, AT5G45428, AT5G45460, AT5G45500, AT5G45510, AT5G45520, AT5G45540, AT5G45580, AT5G45590, AT5G45605, AT5G45630, AT5G45650, AT5G45660, AT5G45690, AT5G45700, AT5G45720, AT5G45730, AT5G45740, AT5G45780, AT5G45790, AT5G45850, AT5G45910, AT5G45920, AT5G45960,
AT5G46013, AT5G46025, AT5G46080, AT5G46115, AT5G46130, AT5G46140, AT5G46190, AT5G46195, AT5G46200, AT5G46260, AT5G46295, AT5G46325, AT5G46417, AT5G46420, AT5G46490, AT5G46510, AT5G46520, AT5G46530, AT5G46610, AT5G46720, AT5G46730, AT5G46840, AT5G46871, AT5G46890, AT5G46900,
AT5G46910, AT5G46915, AT5G46930, AT5G46940, AT5G46950, AT5G47000, AT5G47020, AT5G47030, AT5G47050, AT5G47070, AT5G47150, AT5G47225, AT5G47229, AT5G47250, AT5G47290, AT5G47306, AT5G47360, AT5G47380, AT5G47400, AT5G47420, AT5G47435, AT5G47445, AT5G47455, AT5G47490, AT5G47540,
AT5G47590, AT5G47600, AT5G47635, AT5G47660, AT5G47690, AT5G47700, AT5G47710, AT5G47730, AT5G47740, AT5G47790, AT5G47860, AT5G47920, AT5G47950, AT5G47970, AT5G48060, AT5G48110, AT5G48130, AT5G48140, AT5G48175, AT5G48240, AT5G48310, AT5G48320, AT5G48350, AT5G48420, AT5G48460,
AT5G48490, AT5G48500, AT5G48510, AT5G48540, AT5G48560, AT5G48570, AT5G48605, AT5G48620, AT5G48650, AT5G48655, AT5G48657, AT5G48680, AT5G48690, AT5G48710, AT5G48730, AT5G48740, AT5G48770, AT5G48780, AT5G48800, AT5G48830, AT5G48860, AT5G48900, AT5G48960, AT5G48970, AT5G48990,
AT5G49000, AT5G49015, AT5G49040, AT5G49060, AT5G49110, AT5G49120, AT5G49138, AT5G49140, AT5G49170, AT5G49280, AT5G49334, AT5G49430, AT5G49448, AT5G49470, AT5G49525, AT5G49555, AT5G49560, AT5G49665, AT5G49680, AT5G49690, AT5G49710, AT5G49760, AT5G49770, AT5G49780, AT5G49900,
AT5G49920, AT5G49950, AT5G50000, AT5G50010, AT5G50011, AT5G50012, AT5G50130, AT5G50136, AT5G50140, AT5G50180, AT5G50220, AT5G50270, AT5G50290, AT5G50310, AT5G50330, AT5G50335, AT5G50340, AT5G50350, AT5G50360, AT5G50460, AT5G50740, AT5G50760, AT5G50805, AT5G50840, AT5G50860,
AT5G51105, AT5G51180, AT5G51190, AT5G51220, AT5G51250, AT5G51270, AT5G51280, AT5G51300, AT5G51310, AT5G51340, AT5G51380, AT5G51400, AT5G51410, AT5G51470, AT5G51490, AT5G51500, AT5G51520, AT5G51530, AT5G51540, AT5G51560, AT5G51570, AT5G51590, AT5G51620, AT5G51730, AT5G51780,
AT5G51795, AT5G51800, AT5G51840, AT5G51880, AT5G51910, AT5G51980, AT5G52020, AT5G52030, AT5G52050, AT5G52055, AT5G52145, AT5G52272, AT5G52280, AT5G52355, AT5G52370, AT5G52390, AT5G52410, AT5G52450, AT5G52480, AT5G52495, AT5G52530, AT5G52580, AT5G52620, AT5G52650, AT5G52660,
AT5G52670, AT5G52680, AT5G52710, AT5G52720, AT5G52750, AT5G52760, AT5G52800, AT5G52810, AT5G52815, AT5G52850, AT5G52880, AT5G52890, AT5G52901, AT5G52940, AT5G52950, AT5G52960, AT5G52965, AT5G52970, AT5G53010, AT5G53020, AT5G53030, AT5G53050, AT5G53080, AT5G53110, AT5G53135,
AT5G53150, AT5G53310, AT5G53330, AT5G53340, AT5G53360, AT5G53380, AT5G53420, AT5G53486, AT5G53490, AT5G53540, AT5G53570, AT5G53620, AT5G53635, AT5G53710, AT5G53730, AT5G53740, AT5G53830, AT5G53840, AT5G53930, AT5G53940, AT5G53960, AT5G53990, AT5G54010, AT5G54040, AT5G54050,
AT5G54145, AT5G54148, AT5G54170, AT5G54200, AT5G54206, AT5G54240, AT5G54300, AT5G54340, AT5G54370, AT5G54400, AT5G54460, AT5G54480, AT5G54520, AT5G54560, AT5G54569, AT5G54585, AT5G54620, AT5G54700, AT5G54710, AT5G54720, AT5G54780, AT5G54790, AT5G54820, AT5G54830, AT5G54850,
AT5G54860, AT5G54870, AT5G54890, AT5G54910, AT5G55010, AT5G55040, AT5G55045, AT5G55055, AT5G55056, AT5G55060, AT5G55100, AT5G55132, AT5G55180, AT5G55220, AT5G55270, AT5G55320, AT5G55330, AT5G55350, AT5G55380, AT5G55400, AT5G55420, AT5G55430, AT5G55450, AT5G55460, AT5G55530,
AT5G55550, AT5G55560, AT5G55610, AT5G55640, AT5G55660, AT5G55770, AT5G55800, AT5G55840, AT5G55855, AT5G55860, AT5G55896, AT5G55970, AT5G56040, AT5G56070, AT5G56100, AT5G56120, AT5G56140, AT5G56160, AT5G56200, AT5G56220, AT5G56240, AT5G56310, AT5G56350, AT5G56390, AT5G56400,
AT5G56440, AT5G56452, AT5G56520, AT5G56530, AT5G56544, AT5G56570, AT5G56590, AT5G56610, AT5G56710, AT5G56730, AT5G56747, AT5G56770, AT5G56790, AT5G56880, AT5G56900, AT5G56910, AT5G56960, AT5G56980, AT5G57000, AT5G57010, AT5G57100, AT5G57120, AT5G57123, AT5G57150, AT5G57200,
AT5G57210, AT5G57230, AT5G57330, AT5G57340, AT5G57345, AT5G57370, AT5G57460, AT5G57480, AT5G57500, AT5G57535, AT5G57570, AT5G57580, AT5G57625, AT5G57670, AT5G57700, AT5G57710, AT5G57747, AT5G57750, AT5G57820, AT5G57890, AT5G57960, AT5G57970, AT5G58000, AT5G58020, AT5G58090,
AT5G58100, AT5G58120, AT5G58150, AT5G58160, AT5G58280, AT5G58300, AT5G58400, AT5G58410, AT5G58420, AT5G58495, AT5G58510, AT5G58570, AT5G58595, AT5G58610, AT5G58720, AT5G58750, AT5G58784, AT5G58800, AT5G58820, AT5G58840, AT5G58950, AT5G59070, AT5G59080, AT5G59110, AT5G59130,
AT5G59190, AT5G59210, AT5G59250, AT5G59260, AT5G59270, AT5G59330, AT5G59360, AT5G59410, AT5G59450, AT5G59500, AT5G59540, AT5G59610, AT5G59650, AT5G59662, AT5G59670, AT5G59680, AT5G59690, AT5G59740, AT5G59790, AT5G59840, AT5G59930, AT5G59945, AT5G59960, AT5G59990, AT5G60010,
AT5G60022, AT5G60050, AT5G60130, AT5G60150, AT5G60160, AT5G60170, AT5G60190, AT5G60250, AT5G60270, AT5G60290, AT5G60310, AT5G60320, AT5G60370, AT5G60380, AT5G60530, AT5G60548, AT5G60560, AT5G60570, AT5G60580, AT5G60610, AT5G60615, AT5G60680, AT5G60710, AT5G60730, AT5G60750,
AT5G60760, AT5G60945, AT5G60978, AT5G60980, AT5G60990, AT5G61040, AT5G61100, AT5G61120, AT5G61140, AT5G61170, AT5G61200, AT5G61220, AT5G61260, AT5G61290, AT5G61310, AT5G61345, AT5G61350, AT5G61370, AT5G61390, AT5G61400, AT5G61445, AT5G61510, AT5G61530, AT5G61540, AT5G61560,
AT5G61710, AT5G61750, AT5G61835, AT5G61880, AT5G61890, AT5G61910, AT5G61940, AT5G61950, AT5G62065, AT5G62080, AT5G62130, AT5G62150, AT5G62260, AT5G62350, AT5G62370, AT5G62420, AT5G62460, AT5G62550, AT5G62560, AT5G62570, AT5G62580, AT5G62610, AT5G62650, AT5G62710, AT5G62720,
AT5G62760, AT5G62770, AT5G62780, AT5G62820, AT5G62830, AT5G62865, AT5G62910, AT5G62950, AT5G62970, AT5G63060, AT5G63085, AT5G63087, AT5G63145, AT5G63168, AT5G63200, AT5G63300, AT5G63340, AT5G63370, AT5G63490, AT5G63500, AT5G63690, AT5G63700, AT5G63820, AT5G63930, AT5G63941,
AT5G63960, AT5G63990, AT5G64090, AT5G64100, AT5G64110, AT5G64160, AT5G64170, AT5G64190, AT5G64341, AT5G64342, AT5G64343, AT5G64380, AT5G64395, AT5G64420, AT5G64430, AT5G64500, AT5G64540, AT5G64541, AT5G64550, AT5G64552, AT5G64572, AT5G64600, AT5G64640, AT5G64670, AT5G64710,
AT5G64735, AT5G64790, AT5G64830, AT5G64870, AT5G64880, AT5G64970, AT5G65000, AT5G65030, AT5G65120, AT5G65130, AT5G65166, AT5G65170, AT5G65180, AT5G65290, AT5G65305, AT5G65320, AT5G65340, AT5G65370, AT5G65380, AT5G65470, AT5G65480, AT5G65490, AT5G65500, AT5G65550, AT5G65560,
AT5G65600, AT5G65620, AT5G65650, AT5G65676, AT5G65687, AT5G65760, AT5G65820, AT5G65920, AT5G65950, AT5G65990, AT5G66005, AT5G66060, AT5G66070, AT5G66150, AT5G66211, AT5G66220, AT5G66240, AT5G66250, AT5G66310, AT5G66330, AT5G66340, AT5G66370, AT5G66390, AT5G66420, AT5G66455,
AT5G66490, AT5G66540, AT5G66558, AT5G66590, AT5G66600, AT5G66631, AT5G66650, AT5G66675, AT5G66755, AT5G66790, AT5G66800, AT5G66817, AT5G66820, AT5G66830, AT5G66840, AT5G66890, AT5G66900, AT5G66910, AT5G66930, AT5G66940, AT5G66960, AT5G67020, AT5G67140, AT5G67200, AT5G67340,
AT5G67350, AT5G67390, AT5G67410, AT5G67411, AT5G67430, AT5G67510, AT5G67620, AT5G67630, AT5G67640, AT5MAT, ATAF1, ATAF2, ATAN11, ATARD2, ATATH8, ATAUX2-11, ATB' DELTA, ATB' GAMMA, ATBCAT-5, ATBET12, ATBFRUCT1, ATCES1, ATCHX1, ATCHX13, ATCHX5,
ATCHX7, ATCHX8, ATCRT1, ATCS, ATCSLA09, ATCSLC08, ATCTH, ATDAD1, ATDUF1, ATE2, ATERDJ2A, ATFP8, ATG13, ATG18G, ATG2, ATG3, ATG6, ATG8G, ATG8H, ATGA2OX1, ATGP4, ATGSTF13, ATH1, ATH13, ATH9,
ATHAL3B, ATHB13, AtHB23, ATHM2, ATHXK4, ATI1, ATI2, AtIPCS2, AtIPCS3, ATJ1, ATK1, ATK2, ATK3, ATK5, AtkdsA1, ATKRS-1, ATL15, ATL1F, ATL2, ATL3, ATL4, ATL4H, ATL5, AtLEA4-1, ATLIG4,
ATM, ATM1, ATM2, ATMAP65-6, ATMDAR2, ATML1, ATMND1, ATMPK13, ATMPK8, ATMS1, AtMT4a, AtMYB103, ATMYC1, ATN1, ATNTH1, ATOBGM, ATOEP16-2, ATOZI1, ATP-PRT1, ATP-PRT2, ATP3, ATPC1, ATPMEPCRC, ATPMEPCRD, AtPOT1b,
ATPUP13, ATPXG2, ATR, ATR1, ATR2, ATRAD17, ATRBP45C, ATRER1A, ATRER1C1, ATRX, ATRZ-1A, AtRZ-1b, ATS, ATS1, AtS40-3, ATS9, ATSAC1, ATSAC1B, ATSDI1, AtSec20, ATSPS4F, ATSTE14B, ATSTE24, ATSYTF, ATTPPA,
ATU2AF65A, ATWHY2, ATX1, ATX2, ATXR2, ATXRCC1, ATYKT62, AUD1, AUG2, AUG6, AUL1, AUR3, AUX1, AVA-P1, AXR1, AXS1, AZG1, AZG2, AZI1, B ALPHA, B73, BAC2, BAG2, BAG3, BAG4,
BAG5, BAK1, BAM1, BAM2, BAM3, BAM4, BAM5, BAM6, BAM7, BAN, BAP2, BARS1, BAS, BAT1, BBC1, BBD1, BBX14, BBX18, BBX21, BBX28, BBX32, BBX9, BCA4, BCB, BCS1,
BEE1, BEE3, BEH1, BEH2, BEL1, BEL10, BEN1, BET9, BETA-OHASE 2, BFT, BG1, BG3, BGAL1, BGAL12, BGAL14, BGAL17, BGAL4, BGAL5, BGAL8, BGL2, BGLU1, BGLU12, BGLU16, BGLU17, BGLU18,
BGLU24, BGLU25, BGLU27, BGLU29, BGLU31, BGLU32, BGLU33, BGLU36, BGLU40, BGLU41, BGLU46, BG_PPAP, bHLH071, BHLH100, BHLH101, bHLH11, BHLH32, bHLH39, BHLH92, BI1, BIA1, BIG, BIK1, BIM1, BIM2,
BIM3, BKI1, BLH1, BLH11, BLH2, BLH5, BLH7, BME3, BON1, BON2, BOP1, BOP2, BOR1, BOU, BPA1, BPC3, BPC5, BPC7, BPEp, BPM1, BPM2, BPM6, BRC1, BRD4, BRG1,
BRI1, BRIZ1, BRK1, BRL2, BRM, BRU6, BRX-LIKE3, BRXL1, BRXL4, BS1, BSK1, BSK10, BSK11, BSK2, BSK3, BSK5, BSK7, BSK9, BSL1, BSL3, BSMT1, BST1, BSU1, BT1, BT2,
BT4, BTI2, BTI3, BTS, BUBR1, BUD2, BUG22, BXL1, BXL3, bZIP1, BZIP17, bZIP2, bZIP23, BZIP27, BZIP28, bZIP44, BZIP53, bZIP58, BZIP60, BZIP61, bZIP7, bZIP70, BZO2H1, BZR1, c-NAD-MDH1,
c-NAD-MDH2, CA1, CA2, CAB1, CAB3, CAD1, CAD6, CAF1b, CAF2, CALS1, CALS5, CalS7, CAM2, CAM3, CAM6, CAM9, CAMBP25, CAMS1, Cand1, Cand3, Cand6, CARA, CARB, CAS1, CAT1,
CAT2, CAT3, CAT4, CAT7, CAT8, CAT9, CAX1, CAX11, CAX2, CAX4, CAX5, CAX7, CB5-A, CB5-C, CB5-D, CB5-E, CBL1, CBL10, CBL3, CBL5, CBL6, CBL7, CBL9, CBP60G, CBR,
CBSX5, CBSX6, CCB3, CCC1, CCL, CCOAMT, CCP2, CCP3, CCR1, CCR2, CCR3, CCR4, CCS52A2, CCT, CCT1, CCX4, CDA1, CDC48, CDC48B, CDC48C, CDC5, CDEF1, CDKB1;2, CDKB2;1, CDKC2,
CDL1, CDPK1, CDPK6, CDPK9, CDPMEK, CDR1, CDS2, CDS4, CDT1A, CEF, CEJ1, CEL3, CEL5, CEN2, CENP-C, CER10, CER2, CER3, CER7, CER9, CERK1, CES101, CESA1, CESA2, CESA4,
CESA5, CEV1, CFM2, CGLD27, CGR3, CHB3, CHC1, CHI, CHIA, ChiC, CHIP, CHL, CHL-CPN10, CHR1, CHR11, CHR17, CHR34, CHR38, CHR4, CHR5, CHR8, CHX14, CHX16, CHX17, CHX18,
CHX19, CHX21, CHX25, CHX26, CHX27, CHX3, CHX6A, CHX6B, CHX9, CHY1, CI51, CIB1, CID10, CID11, CID5, CINV1, CINV2, CIP1, CIP111, CIP4.1, CIP7, CIPK12, CIPK17, CIPK20, CIPK21,
CIPK22, CIPK23, CIPK5, CIPK8, CK1, CKA1, CKI1, ckl10, ckl12, CKL13, CKL2, ckl3, ckl4, CKL6, ckl7, CKX1, CKX3, CKX4, CKX5, CKX7, CLA1, CLASP, CLC-A, CLC-D, CLC2,
CLE1, CLE12, CLE13, CLE16, CLE17, CLE18, CLE19, CLE20, CLE26, CLE27, CLE3, CLE4, CLE40, CLE42, CLE43, CLE44, CLE6, CLF, CLL1, CLPB2, CLPB4, CLPC1, CLPP4, CLPS5, CLT1,
CLV1, CM2, CM3, CML11, CML23, CML37, CML43, CMPG1, CMPG2, CMT1, CMT2, CMT3, CNBT1, CNGC1, CNGC11, CNGC14, CNGC15, CNGC17, CNGC3, CNGC6, CNGC8, CNGC9, CNI1, CNX5, CNX7,
COBL1, COBL5, COBL7, COBL8, COL2, COL5, COL9, COP1, COP13, COP8, COPT2, COPT3, COQ3, COR15B, COR314-TM2, CORI3, COS1, COW1, COX19-2, COX6B, CP1, CPB, CPC, CPD, CPFTSY,
cpHsc70-2, CPI1, CPISCA, CPK1, CPK13, CPK17, CPK18, CPK21, CPK22, CPK23, CPK24, CPK27, CPK29, CPK30, CPK31, CPK32, CPK33, CPK5, CPK6, CPK7, CPK9, CPL2, Cpn60beta3, CPR5, CPSF160,
CPSF73-II, CPSRP54, cPT1, CPZ, CR4, CR88, CRA1, CRB, CRCK1, CRCK2, CRCK3, CRF11, CRF2, CRF3, CRF4, CRF5, CRF6, CRH1, CRK, CRK1, CRK10, CRK11, CRK12, CRK13, CRK14,
CRK15, CRK18, CRK2, CRK20, CRK23, CRK24, CRK25, CRK26, CRK27, CRK28, CRK3, CRK31, CRK32, CRK33, CRK36, CRK37, CRK38, CRK39, CRK41, CRK5, CRK6, CRK7, CRK8, CRL1, CRL2,
CRN, CRR2, CRR4, CRR6, CRT1a, CRT1b, CRU2, CRU3, CRY1, CSA1, CSD1, CSD2, CSK, CSLA02, CSLA07, CSLA11, CSLA14, CSLB01, CSLC04, CSLC12, CSLC6, CSLD1, CSLD2, CSLD3, CSLD5,
CSLD6, CSLG1, CSLG2, CSN5A, CSN5B, CSN6A, CSN6B, CSP41A, CST, CSTF64, CSTF77, CSY1, CTEXP, CTF18, CTF2A, CTF7, CTL2, CuAO1, CUC2, CUL1, CUL2, CUL3, CUL4, CVL1, CVP2,
CW9, CWINV2, cwINV4, CWINV5, cwINV6, CXE17, CXIP2, CXXS1, CYCA1;2, CYCA2;3, CYCA2;4, CYCA3;3, CYCB2;2, CYCD1;1, CYCD2;1, CYCD3;2, CYCD3;3, CYCD4;1, CYCD4;2, CYCD6;1, CYCH;1, CYCP1;1, CYCP4;1, CYCP4;3, CYCT1;1,
CYCT1;3, CYCT1;4, CYL1, CYP38, CYP5, CYP702A1, CYP702A3, CYP702A5, CYP702A6, CYP702A7P, CYP702A8, CYP704A1, CYP705A12, CYP705A13, CYP705A15, CYP705A16, CYP705A18, CYP705A19, CYP705A2, CYP705A20, CYP705A21, CYP705A22, CYP705A23, CYP705A28, CYP705A3,
CYP705A33, CYP705A4, CYP705A5, CYP705A6, CYP705A8, CYP705A9, CYP706A1, CYP706A2, CYP706A3, CYP706A6, CYP706A7, CYP707A3, CYP709B1, CYP709B3, CYP71, CYP710A1, CYP710A3, CYP711A1, CYP712A2, CYP714A1, CYP715A1, CYP716A2, CYP718, CYP71A12, CYP71A21,
CYP71A22, CYP71A25, CYP71B12, CYP71B14, CYP71B21, CYP71B22, CYP71B23, CYP71B24, CYP71B25, CYP71B26, CYP71B27, CYP71B3, CYP71B30P, CYP71B34, CYP71B36, CYP71B38, CYP71B6, CYP71B7, CYP71B8, CYP721A1, CYP72A10, CYP72A7, CYP72A8, CYP735A1, CYP735A2,
CYP76C2, CYP76G1, CYP77A6, CYP78A10, CYP78A5, CYP78A6, CYP78A7, CYP78A8, CYP78A9, CYP79B2, CYP79B3, CYP79C2, CYP81D1, CYP81D3, CYP81D5, CYP81D7, CYP81D8, CYP81F2, CYP81F3, CYP81H1, CYP81K1, CYP81K2, CYP82C3, CYP82C4, CYP82F1,
CYP82G1, CYP83A1, CYP83B1, CYP84A4, CYP86A2, CYP86A4, CYP86A7, CYP86A8, CYP86C3, CYP87A2, CYP89A2, CYP89A5, CYP89A6, CYP93D1, CYP94B2, CYP94C1, CYP96A1, CYP96A13, CYP96A14P, CYP96A15, CYP96A2, CYP96A3, CYP96A4, CYP97B3, CYP98A3,
CYS1, CYS2, CYSC1, CYSD2, CZF1, D-CDES, D27, D2HGDH, D6PKL1, DABB1, DAD2, DAF1, DAG1, DAN1, DAR3, DAR4, DAR6, DAR7, DCAF1, DCI1, DCL1, DCL2, DCL3, DCL4, DCP1,
DCP5-L, DD18, DDB1A, DDB2, DDI1, DEG1, DEG11, DEG12, DEG14, DEG15, DEG2, DEG7, DEG8, DEK1, DEL3, DELTA-OAT, DER2.1, DET1, DET2, DET3, DEX1, DFC, DFL1, DGAT3, DGD1,
DGK1, DGK4, DGK6, DGK7, DGL, DGL1, DGS1, DHAR3, DHDPS1, DHDPS2, DHNAT1, DIC2, DIM1A, DIN10, DIN2, DIN4, DIN9, DIP2, DIS1, DiT1, DiT2.2, DJ1A, DJ1C, DJ1D, DL1,
DL1C, DL1D, DL1E, DL3, DLAH, DME, DML1, DML2, DMP1, DMP7, DMR6, DMS3, DOF1, DOF2, DOF2.4, DOGT1, DOT2, DOX1, DPA4, DPB, DPE2, DPL1, DR4, DRB3, DRB4,
DRB5, DREB1A, DREB2A, DREB2C, DRG1, DRH1, DRIP1, DRL1, DRM2, DRM3, DRP3A, DRP3B, DRP4D, DRP5A, DRT101, DRT111, DSEL, DSPTP1, DSS1(V), DTA2, DTX1, DTX35, DUF4, DUF6, DUF7,
DUF8, DUF9, DUO1, DUR, DUR3, DUT1, DWF1, DWF5, DXPS1, DYT1, DYW1, E1 ALPHA, E2F3, EB1B, EBF1, EBF2, EBS1, EC1.1, ECA3, ECB2, ECH2, ECHIA, ECHID, ECIP1, ECP63,
ECR1, ECT1, ECT10, ECT11, ECT2, ECT7, ECT8, EDA1, EDA10, EDA16, EDA18, EDA3, EDA31, EDA32, EDA34, EDA36, EDA39, EDA40, EDA6, EDL1, EDR1, EDS16, EDS5, EER4, EFE,
EFR, EFS, EGL3, EGY1, EHD1, EHD2, EIF2, EIF2 ALPHA, EIF3B-2, EIF3C, EIF3G2, EIF4A-2, EIF4B1, eIF6A, eIFiso4G1, EIL3, EIN2, EIN3, EIN4, EIP9, EIR1, ELF4, ELF4-L1, ELF4-L2, ELF4-L4,
ELF5, ELF5A-3, ELF6, ELF7, ELF9, ELI3-2, ELIP1, ELIP2, EMB1006, EMB1025, emb1067, emb1138, emb1211, EMB1290, EMB1303, emb1345, emb1379, emb1417, emb1441, EMB1444, EMB1467, emb1579, emb1703, EMB1895, emb1974,
emb1997, EMB2083, emb2170, EMB2219, EMB2247, EMB2271, EMB2296, emb2410, emb2411, EMB2421, EMB2423, EMB2453, EMB2654, EMB2719, emb2726, EMB2729, emb2731, emb2738, emb2739, EMB2744, emb2746, EMB2753, EMB2756, EMB2758, EMB2759,
EMB2762, EMB2765, EMB2766, EMB2768, EMB2769, EMB2770, EMB2773, EMB2785, EMB2786, EMB2788, EMB2795, EMB2799, EMB2804, EMB2813, EMB2816, EMB3012, EMB3103, EMB3114, EMB3119, EMB3131, EMB3136, EMB3137, EMB3141, EMB3142, EMB3143,
EMB3147, EMB975, EME1A, EME1B, EMF1, EMF2, EML1, EML3, EMS1, ENDO4, ENGase85A, ENO1, ENODL11, ENODL14, ENODL15, ENODL18, ENODL22, ENODL3, ENODL4, ENODL6, ENODL8, ENODL9, ENP, EOL1, EOL2,
EP1, EP3, EPC1, EPF1, EPF2, EPS1, ER, ERCC1, ERD10, ERD14, ERD2, ERD2B, ERD3, ERD5, ERD6, ERD7, ERDL6, ERF-1, ERF1, ERF104, ERF12, ERF13, ERF14, ERF15, ERF2
